Organism: Rattus norvegicus
Source: Alliance of Genome Resources disease annotations
Evidence codes: IEA electronic annotation

Associated genes (7):
- Wrap53 (WD repeat containing, antisense to TP53): marker via orthology, IEA based on WRAP53 (Hsa)
- Mthfr (methylenetetrahydrofolate reductase): implicated via orthology, IEA based on MTHFR (Hsa)
- Mapk8 (mitogen-activated protein kinase 8): implicated via orthology, IEA based on MAPK8 (Hsa)
- Fos (Fos proto-oncogene, AP-1 transcription factor subunit): marker via orthology, IEA based on FOS (Hsa)
- Pik3ca (phosphatidylinositol-4,5-bisphosphate 3-kinase, catalytic subunit alpha): implicated via orthology, IEA based on PIK3CA (Hsa)
- Pmepa1 (prostate transmembrane protein, androgen induced 1): marker via orthology, IEA based on PMEPA1 (Hsa)
- Pik3cb (phosphatidylinositol-4,5-bisphosphate 3-kinase, catalytic subunit beta): marker via orthology, IEA based on PIK3CB (Hsa)

Disease: rectal benign neoplasm
An intestinal benign neoplasm located in the rectum.
Identifier: DOID:1984
Synonyms: neoplasm of rectum; rectal neoplasm; rectal neoplasms; rectal tumor; rectal tumors; rectum neoplasm
Parent terms: is a intestinal benign neoplasm; is a Colorectal Neoplasms
